Organism: Bos taurus
Source: Gene Ontology annotations
Aspect: biological process
Evidence codes: ISS sequence or structural similarity

Genes annotated directly (1):
- CAPN1 (calpain 1): involved in, ISS

Further genes annotated to more specific terms (75):
ZGPAT, SH3BP4, SMG8, CHTF8, AIDA, MT3, RGS16, RGS10, PRELID1, PABPN1, ARFGEF1, AKAP5, MAD2L2, RFC2, ADCYAP1, PHACTR4, STRADA, DSTYK, SOD1, CREB3, DNAJA1, URI1, STIM1, RGP1, SOCS4,
ETAA1, GUCA1A, TBC1D2, BCAR3, TRIB2, CIMAP3, UBE2S, RIPOR2, ESR1, ARL2, PPIA, GSKIP, SOCS5, RAP2C, ZFP36, TIMP1, PARK7, FETUB, RAP1A, FABP4, RAPGEF2, GNAT1, BMI1, HMGA2, MAP3K7,
LEP, MST1, TIGAR, SVBP, PLIN5, RCN3, PHB2, MRNIP, NHERF1, BANF1, LMO4, EMP2, ITGB1BP1, CIB1, RACK1, RFC3, TBC1D7, STK38, CHP1, ABR, ADIPOQ, FGF1, CDK12, ATP5IF1, RHOA

GO term: regulation of catalytic activity
Any process that modulates the activity of an enzyme.
Identifier: GO:0050790
Synonyms: regulation of enzyme activity
Parent terms: is a regulation of molecular function
Child terms with annotated genes: positive regulation of catalytic activity (44); negative regulation of catalytic activity (26); regulation of adenylate cyclase activity (2); regulation of hydrolase activity (26); regulation of transferase activity (45); regulation of oxidoreductase activity (5); regulation of deacetylase activity (1)
